HP_CEREBELLAR_HEMISPHERE_HYPOPLASIA
Homo sapiens, MSigDB 2026.2.Hs, Human Phenotype Ontology

Cerebellar hemisphere hypoplasia

Exact source: HP:0100307

Members (9):
B4GAT1 EXOC3L2 LAMB1 MACF1 PRDM13 PTRH2 SON TSEN34 ZNF335
